Organism: Mus musculus
Source: CellMarker 2.0
Tissue: Cartilage
Condition: normal

Marker genes (1):
- Irf8 (interferon regulatory factor 8): experiment (PMID 34400627)

Cell type: T cell, Cartilage
Cell Ontology: CL:0000084
Papers: NGF-TrkA signaling dictates neural ingrowth and aberrant osteochondral differentiation after soft tissue trauma. Nature communications 2021 (PMID 34400627)
